Organism: Homo sapiens
Source: Enrichr library DisGeNET
Set type: genes associated with a disease
Resource: https://www.disgenet.org

Genes (20):
AICDA, ATN1, CD4, CTLA4, FAS, FASLG, HT, IL10, IL18, IL21, LCN2, ORM2, OSM, PDCD1, RAG1, SSB, TNF, TNFSF13, TNFSF13B, TRIM21

Gene list: Sialadenitis
